Organism: Homo sapiens
Source: Harmonizome dataset GTEx Tissue Gene Expression Profiles (part 2 of 3)
Set type: tissue
Association: gene-tissue associations by differential expression of gene across tissues
Measurement: gene expression by RNA-seq

Low expression, continued:
WWC2, GOLGA6L5P, MESTP1, EMP2, UBE2G2, ZNF219, PEBP1, RPL7L1P9, BCL2L2, TMEM50B, FAM20C, POM121L9P, ZNF252P, POLR3B, ZNF629, ACO1, PRKD1, RARB, ZBTB8A, AMOTL1, AMOTL2, DNAJC19, TM4SF1-AS1, SMIM20, DCLK2,
MTFR1, TBC1D12, TBC1D16, SPAAR, CNOT12, LAPTM4B, KRABD1-AS1, MPV17L, ZFTA, KCNS3, S100A13, S100A16, MIR4458, CACNA2D1, GSTT2B, ADGRA3, SATL1, HEATR5A, ZNRF3, SPIRE1, RABGGTB, SELENOP, PREX2, TTLL11, BCL6B,
HIF3A, ZNF704, RAB40B, PAMR1, HERC2P2, NECTIN3-AS1, IGFBP5, RASAL2-AS1, PABPC5-AS1, SBDS, CDR2L, ARHGAP5-AS1, ZNRF3-AS1, ASAP3, OCRL, ARHGAP29, RSAD1, GNA11, LRRC47, LINC00693, ACOX2, FRZB, RUNX1T1, PCDHGB7, PCDHGB6,
PCDHGB4, FOXP2, UBE2D4, APBA1, MORC4, MAGEF1, PCDHB18P, AXL, MATCAP2, ME3, NHERF2, CPO, GABRE, SPATS2L, TMEM150C, ACVR2A, CEACAM19, ZNF471, B4GALT2, ZMYND11, NAV2, ZNF676, KANK1, PDCL3P6, USHBP1,
FZD4, FZD8, TNRC6A, NUTM2D, NRBP2, PHYHD1, STOX2, ADGRF5, CEP70, DLG2, FITM2, PITRM1-AS1, GHR, HHIPL1, RHBDF1, NPAS2, FSTL1, NOS3, URGCP, MMUT, MIPOL1, GALNT16, PRELID1P4, KIRREL1, DISP1,
ABCD3, SOBP, NDUFAF2, SAR1B, DNAJB4, UQCRB, RNF148, NCKAP1, LINC00674, FAM114A1, SLC22A5, MSANTD3, KCTD3, TNS2, IFT54, ANGPTL2, TEX56P, PARD3B, CDC14B, PXDN, EI24, LMLN-AS1, DDAH1, PSEN2, SLC25A27,
COL18A1-AS1, CTDSPL, LINC00472, MAP4K3, RNA5SP462, GPRASP2, BMERB1, SLIT2, SEC16B, PLCE1, CTIF, CYGB, FAT4, RHOJ, PPM1AP1, BDH2P1, GRM6, TRIM26BP, NR2F6, CTTN, TMEM220, HMGB1P41, SNAI2, COL25A1, SETD7,
CATSPERT, MAST4, RBFOX2, CCDC89, ZNF565, SDC4, SGCB, RHEB, RAMP3, NDUFB7, FNBP1L, RASIP1, ZNF32, SLC2A10, CIBAR1-DT, MTHFD2L, OSMR, HFM1, EFNB2, MPP3, GSTT2, ZNF205-AS1, REM1, SPR, CTC-558O2.1,
CLEC14A, MRPL24, NPTX2, RAPH1, RNF133, BMP1, RASSF9, RASSF8, NOVA2, ERC1, B3GNT1, PTK2, PRKAA2, LINC02875, DLG5-AS1, LRRC66, LARP6, LMLN, LGR4, LONRF2, TUSC1, GNG12, NUDT12, DLL4, PLK2,
TRIM47, CBY1, TCIM, DAB2IP, WWTR1, MIR568, KCNE4, MEIS3P2, MEIS3P1, ZNF454, KCNIP3, ETFBKMT, STARD13-AS, MTRES1, TJP1, RERG-IT1, ZNF618, TDRD6, ZNF554, PLPP3, PLPP1, CTTNBP2, PLSCR4, PPT2, WRNIP1,
TSC22D1, ADAMTSL3, DNAJC19P9, CRY2, ARHGEF10L, ARPIN, ARHGEF10, ARHGEF12, ARHGEF15, SGK3, TCAF1, RPL39P5, ZNF181, HYKK, LYNX1, TGFB3, MTERF2, FBXO3, MID2, MID1, WASF3, HECTD2, CC2D2A, DIRAS3, MORN2,
SNX7, DOCK6, EML1, ADAM20P1, COPRS, A2M-AS1, ASB13, NOL3, NUDT9, EPHX1, SLC16A2, ARHGAP32, SMIM10L2B, PRKAB2, KCNJ8, IL17RC, TEF, CCN2, ALS2, SHC2, INTU, BCS1L, C1orf198, CCDC68, C8orf48,
ZBTB41, FGF14-AS2, SCARB2, BICC1, MTSS2, AOPEP, UNC13B, LINC02693, ZDHHC1, TM4SF1, BACE1, ZNF462, PGAP4, DCBLD2, KIAA1671, PCDHB8, PCDHB3, PCDHB2, PCDHB7, PCDHB6, PCDHB5, TINAGL1, RGS7BP, PON2, ZNF662,
ZNF664, GFRA1, EHD2, SYDE1, PRICKLE2, PCYOX1, NDUFAF4P3, THAP10, MOCS2, MOCS1, CD276, ENPEP, EPAS1, SEMA6D, ZNF205, ZFYVE9, ROBO4, FBXL7, MAGI2-AS3, ZNF491, AKAP12, EGFR, ADAMTS1, ADAMTS9, CDH5,
FAM86GP, ZNF502, FGD5, FGD1, CARD10, ENAH, ALDH7A1, NECAB3, AKT1S1, NR3C2, MIR4683, PKDCC, BCAR1, BCAR3, LURAP1L, ABCC9, GOLGA4, LINC00319, LRRC37A16P, OSMR-DT, COL4A2, COL4A1, HLF, MCF2L, GGCX,
KHDRBS3, EIF2B4, C1QTNF1-AS1, MBNL2, NDRG2, GPR4, CRY1, RNF150, TANC1, KLF15, GASK1A, SPSB1, AFDN, LRFN3, PEX5, GNAI1, PCDHB14, GGT7, GGT5, PTPRU, PTPRS, PTPRG, PTPRB, PTPRM, PTPRK,
TLE2, PCDHB13, PCDHB12, PCDHB16, PCDHB15, FIGN, SNX24, PRKN, CHRD, WASL, FAM43B, THPO, LRP11, BBS5, MEG9, MEG8, PRRG1, ERI3, RAB11FIP3, RAB11FIP5, AASS, SMARCA1, GOLGA6L4, ARHGAP5, FBXW11P1,
POLR2M, UBE2Q2P1, UACA, DEPTOR, LINC02872, FARP1, TEK, MBL1P, PHKA1, FAM171A1, PLEKHA4, PLEKHA1, ZNF771, NAA30, GAREM1, A2M, SEMA3G, C1QTNF2, C1QTNF1, BMS1P2, RASAL2, DVL1, NYNRIN, ZFP2, PABPC5,
ATP8B5P, DLC1, ID1, GLI2, PHLDB1, METAP1D, TMEM178A, SH3D19, VSIG10, SOCS6, PPP2CB, PTS, CASKIN2, RAI14, PNPLA7, MPDZ, PCDHGC5, TTC7B, CNTN3, CDC42BPA, CDC42BPB, TXNRD3, CCDC40, FBXO21, PCMTD2,
RNF180, GSTT1, KDR, NDN, HSD11B1L, HSPA12A, RTL8B, SLC25A6P4, ABCA8, ABCA9, NDUFV3, LAMA2, LAMA5, F3, NAV2-AS1, CCN1, RBFADN, SH3BP4, MAGI2, MAGI1, IFTAP, CYP39A1, TSPAN6, TSPAN9, LIFR,
NOSTRIN, TMEM47, ZSCAN31, USP40, MISO1, DECR2, LPIN3, SPA17P1, ZNF300P1, BCAM, VN1R85P, SPRY2, SATB2, CEP170B, DIP2C, CTAGE3P, POMGNT1, CLDN12, TBCE, RASSF8-AS1, NFASC, LINC02897, RCAN2, PARVA, BEND7,
ARVCF, YAP1, YIPF6, FAM13C, PCDHGA9, PTH1R, GIPC1, NFIB, KRABD1, ATRN, NFIC, NFIA, SLC35F5, MXRA8, SUGT1P1, PRKG1-AS1, TDRD10, CRYBB2, FAM50B, AAMDC, FNDC4, INSR, CYP46A1, RNA5SP111, HSF4,
PRKG1, AK3, PIN4, P4HA2-AS1, DSEL, RGPD5, MKKS, PAIP1, CRELD1, ANKRD46, KIAA1755, ECHDC2, IBTK, THSD1, ARHGEF7-AS2, OR9A3P, FBLIM1, B3GLCT, SEMA5B, NT5CP2, PRTG, TMEM100, SOX13, NDUFA9P1, RNF217,
EDA, TMEM14C, NEO1, MICAL3, RHOBTB1, GOLGA6L3P, ZNF577, PHLDB2, PACSIN3, CLOCK, TTC28-AS1, LINC00667, SEPHS1, BMPR1B, CHST1, CPEB3, SUGCT, PCDH20, LRP6, SPRED1, KIF16B, ACVR2B-AS1, PCDHGA2, SNX33, WWTR1-AS1,
SCML1, LINC00028, RND3, TMEM150A, SLC7A2, MYRIP, NPR2, TLN2, TENM3, EVI5, CRIP2, PER3, PCDH1, LINC00924, NR2C1, IQCK, PCDHB9, SPATA31F1, KITLG, RNF152, CDC37L1, RERG, MTMR9LP, ARHGAP12, TMEM126A,
OTUD4, POMGNT2, GPC6, LRP4, BRWD1, APLNR, URAHP, COL5A2, EMCN, EGFR-AS1, COPZ2, TNS3, TACC2, FBLN5, SLC20A2, CNN3, PRSS48, PRELP, TMEM98, PCDHB10, ARHGEF33, GUCY1A2, MCFD2, ZNF112, FLRT2,
ARL1, PDZRN3, BPNT2, KLHDC10, ASAP2, IQCH-AS1, SMIM2, OGFOD3, MRPL27, CSPG4P5, TUSC3, TRPV1, JAG2, YAE1, MICOS13, KARS1P2, NR1D2, RPS12P21, DNAAF9, KIF25, NES, CRPPA, CSMD2, PCDHB4, ADAMTS4,
PCDHB11, ZBTB10, SLC11A2, TRMT9B, FKBP9, PLCE1-AS1, TRIM2, ANO1-AS1, RTN4RL1, SYTL4, PITRM1, SOX18, SOX17, RBMS3, ITGAV, MIPEPP1, OLFML1, MRPS26, ELN, DTNA, TRPC4, GAS6, MACROD1, ZNF596, ISLR,
BMP4, ACR, LINC01587, LDB2, LRP3, ZNF843, AGAP1-IT1, TIMP3, CALD1, RAMP2, HSPD1P9, PEX1, ZNF579, GAPDHP15, HERC2, COL21A1, SLCO2A1, ASS1, PXDC1, LMCD1-AS1, NTF3, IL33, KCND3-AS1, ZDHHC4, ZNF584,
ANO1, SLC25A31, NOX5, ZDHHC11B, TRPM4, ACAD9, TECTA, DIO3OS, PDE7B, HEYL, PCDHAC2, GULP1, SSTR1, ZNF503, GLIPR1L2, DNALI1, RFK, SAMD11, TSPAN7, ZNF728, DHX29, LINC00240, CLYBL, LRRC17, FAM174A,
ERRFI1, PODXL, SSC5D, ASS1P10, NAA20, FADS3, TSSC2, BOD1, ZNF204P, TMEM200B, AQP1, DNAJA3, LARP4, HIBADH, OSBP, CACHD1, POLR3E, LRIG3, ARHGAP42, ARHGAP35, ZNF280D, ZNF415, TPCN1, C2CD4C, COL4A2-AS2,
HCG15, TLE1, POLR2I, SMAD5-AS1, EBAG9, MEG3, PLEKHA6, MAMLD1, LRRC32, PALS1, EFS, THSD4, MRPL20, NMNAT3, ZNF99, EID2, ARFGEF2, ANK3, CPLX1, WFS1, ZNF667-AS1, SLC16A8, VXN, KALRN, TBX3,
TOMM70, TRAM2-AS1, ASPA, MECOM, ILF2P1, PLS3, IPO7, TLE1P1, FN3K, PHYH, METRN, ARMCX4, RPL7AP26, ZNF32-AS2, AFAP1L1, PDGFA, KCNK15, MICU3, MIR1302-8, GNA14, SEPTIN10, SLC10A5, LINC00663, ACYP2, GIPC2,
SLC51B, CCM2L, PCCA, SLC2A8, ADRA2B, DIXDC1, APBB2, CCDC3, SNX19, SETD6, GLIS3, GPRASP3, GSTM3, PCDHGA4, ARHGAP39, C1S, CPT1C, CXCL12, VAPB, ARHGEF17, EFNB1, DNAJC16, HDAC11, KIF26A, ARHGEF26,
C15orf61, CENPB, MSTN, E2F6, PLEKHA5, SORBS3, AHI1, IGF2, CYP26B1, ZCWPW2, MPRIP, AGAP9, PKNOX2, PHB1P7, PCDHGA10, AKAP9, PDGFRA, SMIM11, SCML2, HECTD1, PLEKHG5, AS3MT, CAV2, PHF10, SLC27A4,
UBA5, MUC20, HERC2P7, IQCJ-SCHIP1, CSRP2, KCND3, LMAN2L, EGFLAM, DIPK2B, MEX3B, ECI1, UPF3A, EFCC1, AP3D1, USP46-DT, TMEM106B, SPRED2, ZNF214, SHE, PPP2R3A, RGMB, HES1, MROH8, ANKRD40, LZTS1,
ALS2CL, ANO8, MET, PEX11A, PALM, ANGPT2, ADGRB3, THSD7A, MRPL32, PIGP, MIR4737, MMP21, OR7E2P, SBDSP1, ADAMTS9-AS2, DPY19L4, OR7E87P, RNA5SP392, LIFR-AS1, PLAT, ALDH7A1P1, PARD3, ENTPD3-AS1, LINGO1, UBN2,
ACVR1, DCUN1D4, PDE1A, ID4, DMRTA1, SCN7A, MAGI3, TPD52L1, CCDC9B, UBQLN4, PTPN14, DDX1, NGFR, LRIT3, RGN, ADCY5, EFCAB6, GPR173, PFN2, SMAD6, RIC8B, PPP1R9A, NEURL1B, NBPF1, CIART,
ATN1, OLFM1, RGS11, RXYLT1, CCL2, FAM124A, SERPINA5, RGMB-AS1, MRGPRF, KCNK3, RNFT1P2, HSPA12B, KBTBD3, TIE1, ITGB5, KAT14, SMIM2-AS1, NXN, TCEAL7, USP53, GRK4, LIMCH1, TMC7, FAM229B, GJA4,
PLCB1, COBLL1, IQCJ-SCHIP1-AS1, RBMS3-AS3, COA3, CSPP1, FAN1, MT1JP, ODR4, MRPL40, USP30, MYLK4, ZNF768, MAPRE3, VEGFC, FARP1-AS1, NGF, MAOB, ZC3H14, PCDHGB1, DKK3, EFNA1, SYT15, DEXI, MCAT,
FAM90A2P, SMAD9, SYNJ2BP, ECM1, TDRP, HYI, SPRYD7, LARP1B, FGF7, VASN, NOMO1, SRPX2, GALNT18, PALLD, PCLO, SEMA3F, IGFBP7, PROX1, GPIHBP1, INPP1, MRPL2, TMEM17, COPS7A, SYT7, UAP1,
SPATA7, SGCD, RNA5SP216, MTLN, WWP1, PLEKHH2, ZNF189, STK32A, ANGPTL1, DYNC2H1, SAMD4A, VIP, NUTM2A, CDK18, PAPPA, GPRC5B, NDUFAF8, TSPYL1, ADHFE1, COL4A2-AS1, ZSWIM5, PPP1R26, FKBP10, ARMS2, TTLL7,
MIR3074, RAPGEF4, AXIN2, SORBS2, CALHM5, PABPC4L, PSD3, CSPG4P12, ADAMTS17, UBTFL6, IL17RD, NFYB, GPR17, RNLS, F10, ALG9, UNC5C, NPY1R, SIM2, MKRN5P, IMMP2L, SCOC, SLC26A10P, JMY, FPGT-TNNI3K,
SPTLC3, NENF, ZNF449, PTPRG-AS1, REXO2, SMIM10, UCK1, TPPP2, RUFY3, SERTAD4, MEGF8, MYCT1, LGI4, IRF2BP1, SS18L1, NUDT15, LOXL4, SCGB2B2, ZNF354C, BMPER, GPR176, GTPBP6, UCKL1, CNTN4, PRDM16-DT,
ZNF30, PTPRD, TMEM74B, SPATA25, KIAA1217, RAD52, TTC3P1, ITIH5, USP47, LCA5L, RPS6KA2, SEMA5A, LINC00619, DPH1, ACAD8, DNAAF8, CLPTM1, PGR, TOB2, R3HCC1, SCN4B, MIR199A2, MIR1231, SLC13A3, TMEM198,
GAS1, HMGB1P27, TLL1, PDE10A, COL28A1, GPRC5C, AR, HS6ST1, ZNF251, RERGL, SLIT3, LHFPL6, HMCN1, FAM47E, PMP22, MMRN2, KIAA1191, EXOC3L1, TNXB, PTGR2, ZNRF2P1, RPS23P5, BOC, KRT222, LINC00486,
SERP2, TMTC3, IMPACT, IMMP1L, EXOC6B, GLUD1P6, LNP1, STOML1, ANKS6, DYNC1LI2, STXBP1, TRIM3, ASPN, MYO10, GUSBP1, QDPR, PCDHGC3, RALGAPA1, BDH2, MYORG, TEAD4, ZXDB, MIR3936, STUB1, COL4A5,
MXRA5Y, PLD5, SLC5A4, MYO1B, WTIP, IRS1, FBXO25, B4GALNT1, PROKR1, DRC4, H1-0, ZNF512B, MTCP1, DZIP1, NINL, EPHA3, AGTR1, KCNT2, RPL35P6, PPP1R3C, RBPMS, NR2F2, SMAD5, NOTCH3, CDON,
TNFAIP1, GLCE, AUH, ARMCX1, FDX1, ZNF667, OLFML3, PLCB4, PRPF40B, ABI3BP, HERC2P9, LINC00857, GLIS3-AS1, MOSMO, TMEM220-AS1, IFT88, PRECSIT, SCMH1, PPARGC1A, RDH10, RCAN1, YES1, WSCD1, LINC01558, VSTM4,
PRADC1, GTF2IRD2B, SPRY4, OPHN1, DAGLA, MIR378H, ZFHX3, ZNF713, CFI, FZD7, REP15, CYP27C1, PCOTH, ZSWIM7, MMAB, TMTC4, TRIM60P17, ZFPM2, RNA5SP37, HHIP-AS1, CATSPER3, SERPINA3, LDHAL6FP, FGFRL1, CNTFR,
SLC38A11, HNRNPCP7, SHB, KIF17, NHLRC1, BTRC, MMP16, HTRA1, FIBIN, TRIP11, ARHGEF37, SLIRP, HSD3BP3, TGFB2, MCMDC2, OPTC, PTGFRN, P3H3, POLR2J4, EPB41L5, OTUD7B, LRCH2, TEX2, TREH, HNRNPDLP4,
TULP3, HIBCH, ITGA9, ENPP7P4, SMIM13, MAP6, ENPP1, PCDHGC4, NAXD, PTDSS2, KRIT1, FAM90A25P, DPH6-DT, MEIS3, RNA5SP352, XPA, NPY5R, INHA, SERTAD4-AS1, TMEM86A, ARHGAP23, MPC1, SCGB1B2P, FBLN1, ADGRA2,
SMAD9-IT1, PTCH2, PALMD, CGNL1, NUAK1, ETV1, SEMA6C, PACRG, HSD17B3, ECSCR, DNAJC11, VWA1, ZNF503-AS2, MTFR1L, MROH7, PNMA2, CCDC158, STON1, OR11H4, MYCN, GARIN5A, ADI1, MAP3K6, WIPF3, PCDH19,
MARK2P9, MTOR, ADAMTSL1, BTBD3, PLA2R1, HMGB3P10, PPP1R16A, SVEP1, ARHGAP21, SCRN3, GPX3, RTL1, PPFIA2, FAM110D, CDKL4, LRRC71, CCDC91, VEGFD, MIR647, WIZ, AEBP1, ADRA2C, CX3CL1, DHRS11, HEY2,
COL5A1-AS1, MIER3, MRPL43, HRCT1, HYAL1, PLCXD3, ANGPTL4, DPYSL3, MARK1, ZNF423, CAND2, LZTS3, METAP2, GRTP1-AS1, HSPBP1, PPFIBP1, TCEAL9, NEURL2, INSYN2A, PCDHB19P, RBP1, NRK, CADM1, RPS3AP14, JCAD,
RASD1, FUT1, USH2A, LTBP3, MAGOH2P, MN1, PGAM1P5, C1orf56, NXPE2, EPN2, PDE3A, CNRIP1, HS6ST1P1, RGS12, FBXW10, ASB3, PPARA, COX5BP2, HDAC1P1, ITSN1, INSYN1, ALLC, RPS6KL1, RPL21P135, DCDC2C,
PCBP4, MRTFB, RELN, NRARP, NDUFA5, MRPL1, CNTFR-AS1, MTCL1, ZNF879, ZNF599, RAPGEF5, GADD45GIP1, SETP12, RSPO3, ARSJ, COX16, SMPD1, QRICH2, EXD3, SPATA31F2P, PGRMC2, ZNF807P, DLL1, GPR161, CLEC3B,
SOX7, SHBG, IFT172, ERLEC1, FAM186A, SLC30A4, SEPTIN4, FST, FREM1, TRPM3, PEX10, CAPRIN2, TMEM74, RPS17P2, PDE2A, DLG5, FKRP, CHADL, USP31, OR10AB1P, CAVIN1, ITGA11, MAGEC3, SDC2, FRMD6,
SRGAP1, IFT74, SULT1C4, CSPG4P11, SIRT4, SELENOW, MAMDC2, CLEC4GP1, MYO5C, IL34, MIMT1, RAET1G, HNRNPA1P22, ZBED3, PTPRF, GSTM5, PPP1R14A, COX7A1, PROSER2-AS1, SSUH2, FIZ1, DCTN6, VPS36, FRAS1, SLC25A26,
PLOD2, PDE6C, CRK, PON3, TEAD3, MACROH2A2, CEP104, RPS20P21, LRTM3, URB1-DT, CCDC121, RHOD, ACADSB, ZDHHC9, ATMIN, CPE, LARGE1, DCT, DRC3, OR1E1, BMP2, NORAD, EDNRA, PRDM16, MAGEA8,
FKBP9P1, ADAMTS13, PICK1, NPIPA5, GALNT11, SETD9, MFAP4, IKZF4, THBS2, LMO7DN, AAMP, C7, NDUFAF6, MORF4L2, NANOS1, FAM234A, PROS1, PEG3, COMMD3, VN1R107P, ACAT1, IMPG1, MRPL35P2, CCDC85C, ZNF658B,
DEPP1, CHSY3, RBMS3-AS1, FILIP1L, OCIAD1, CACNA1C, ELFN1, WDR31, USP2-AS1, SMOC2, GTF2IRD2, OR7E12P, ADAM33, CATSPERE, RTL6, VPS13D, TSPYL6, P3H4, GTF2F2P1, ZBTB7C, MRPL38, CDH11, MORC2, AHDC1, UQCC5,
C1QTNF7, PCDHB17P, TLCD2, FAM151A, ARV1, POLD2, FHP1, PDGFRB, MECR, CASC2, LINC00311, WNT9B, BMS1P1, C14orf132, NOL9, HSD17B4, ABCG4, SKIDA1, COL12A1, NBEAP1, RASL11B, DOK5, TLR3, CLCC1, MRPS22,
NPIPA1, PRXL2A, ASPSCR1, HAS2, EGFL7, PEAR1, RANBP17, LRATD2, ADSS1, PNPLA4, TRIM45, THRB-AS1, SMC5-DT, COXFA4L2, CFL2, FOXL1, AFF4, CCN4, RPL31P61, HYDIN2, C1orf122, GSTM4, GTF2A1L, KRT18P12, SLC7A8,
IFT22, SLC25A34, TMEM25, SNED1, SORBS1, ZNF521, CYB5D1, GLI3, FHIP2B, FGF14-IT1, TTL, MAST4-AS1, SPATA22, RIN2, LINC00960, DNAJC25, IFT43, TMEM245, GOLIM4, CPXM2, FAHD2A, CAP2, OPN1SW, TMEM9B-AS1, BRD3,
FBXO31, ACTR1B, BSN, DHH, USE1, SH3PXD2A, NANOG, LIN7B, DNM3OS, CRMP1, FAM170A, DOLK, KANK3, COA8, HERC2P3, ATG2B, PDLIM5, RGL3, SRP68, PTCHD4, EXOC3-AS1, COL16A1, EEF1A1P31, COL5A3, OBP2A,
MRPL34, RPL21P54, C17orf58, SPON1, BOLA1, SPART-AS1, USP2, PTPN3, TPPP, THY1, TERLR1, VAX2, DGCR6L, DHRS4L1, SBK3, ZNF358, CCDC149, THRB-IT1, TMEM117, TPRKB, FAM120C, FRA10AC1, PEX7, FOXO6, GPR137C,
RHOBTB3, FMO2, GTF2IRD2P1, STON1-GTF2A1L, ITGA10, C1orf53, STARD13, EMC2, PCDHGA6, NTRK3, BBS4, SYPL2, ZDHHC15, MRAS, TMEM147, RCN2, KIF7, MRPL22, SNAPC5, BTNL9, NPAS3, NR1D1, CRADD, RBMS3-AS2, ANKRD53,
TRAM1L1, PRDX3P4, TMEM242, VN1R5, CPED1, ADAMTS9-AS1, CER1, PCDHGA1, TMEM192, PLXNB1, RASL10B, CRISPLD1, LIMS2, SGTA, RNF103, RPL7P26, HADHAP1, DYNC2I1, CLDN5, KRT8P13, MAFK, BPHL, THAP12P1, IGF2-AS, WNT9A,
TSEN2, KLF9, SCARA3, MRPL41, LCA5, NAV2-AS2, RNU6-50P, THAP4, FAM162B, SLC6A1, FRS3, GET1, HCG25, ZNF542P, IFT70A, APOLD1, TCTN1, PCOLCE-AS1, PGBD1, GFOD3P, AMIGO1, HAS2-AS1, ZNF433, HAX1, DNAJC24,
LINC00524, SKINT1L, PC, ABCA10, KCTD15, SNTA1, CCDC25, SLC39A14, CAMK2N1, ZNF658, WDR19, EFHD1, PCDHGA11, MORN4, HSD11B1, SLC33A2, MON1A, ITGBL1, ZNF474, WNT5A, TMEM54, HSPA8P11, ASNSP3, DCAF8, LRRC10B,
HR, NRIP1, SETMAR, TRI-TAT2-2, PHOSPHO2, MFAP1P1, RAMP2-AS1, CYP3A43, HOOK2, ATG10, ADIRF, SPRY1, LINC00473, ZC3H7B, ZNF326, GLT8D2, C1QTNF9B, OSBPL6, RPL36AP43, PCBP2P1, LRRC7, LRRC55, ADAMTS5, ZNF436, STC1,
TRNP1, DUBR, CDH6, TYRO3, TNC, HEMK2, MEIS1, DISP2, NDUFC1, BGN, SNURF, KAT2A, TMEM129, ZNF91, BAHD1, HMGCLL1, SELENON, SUN1, BSN-DT, BRPF3, AKAP7, SNX9, ALDH1L1-AS1, SEMA3B, TCF7L1,
GABRB3, RNF170, ARNT2, ATP6V1B1, MIR23B, ECEL1, ZNF503-AS1, YPEL2, PPP1R37, ZNF566, RASD2, NPIPP1, HRNR, TMPRSS5, PID1, PAK4, GPX8, MAGEL2, ADAMTS15, SDR39U1, PKMP3, NR2E3, NAV3, IZUMO1, MAPK8IP1,
C1orf115, PKD1, PRPH, RPS4XP6, LAMA3, MRPS18CP6, CYP4X1, TJAP1, EDNRB, VN1R87P, UBE3C, HSPA2, CUL5, BTC, EEF1AKMT1, TAS2R13, CRAT, LOXL2, TP53BP2, PTN, SCAND3P1, MGST3, LCN1P1, POLN, CCDC8,
COL15A1, CYP4Z2P, ITGA3, LYSMD4, SERPINF1, PPIL6, FLRT1, PHLDA1, C1orf21, PCDHGA5, ENPP7P10, DOCK9, RNF14, TUBGCP5, REEP5, GTF2IRD1, BAK1P2, STRAP, MATN2, TSKU, GALNT17, FHL2, MAN1A2, PLXNA2, MCAM,
QTRT1, ADGRG6, NUP210P3, PCGF6, VN2R19P, TM6SF2, TSTD2, ZNF135, ZNF239, MPPED2, BBS10, NUBPL, CICP9, PI15, PBX1, FGD5P1, IGFBP6, HIPK4, VPS37D, RANBP3L, PRR16, PACS2, SYDE2, FNDC1, PRDM11,
DET1, SLC6A21P, CRYBB3, SMIM26, ATP8B1, RBPMS-AS1, ADRA1B, CDNF, PAIP2B, IL6ST, ATOH7, PKD1P6, CROCCP4, TAFA5, ERBB2, MORC2-AS1, HYDIN, KLHL4, CNTN4-AS2, C16orf46, CDO1, BCO2, CYP4Z1, FGF12, RPS20P33,
AKAP1, TSC2, DSTN, KATNAL2, EIF2B5, ZFHX4, GARNL3, RADIL, ENDOG, FMNL2, DIO3, GCFC2, ABCC6P2, ITGA2, PMEPA1, KANK2, IGFBP3, GOLGA8O, ARHGEF16, MORF4L2-AS1, KANK4, BMS1P7, PIWIL2, ENDOV, CUL4A,
CORO2B, FBXL17, CES4A, ADAMTSL2, CFAP300, DNAJC28, HSPD1P16, MRPL50, P4HA2, FGF14, TFPI, TMEM61, HEATR4, MAP1LC3A, NUDC, ST7L, GDF6, MMP15, LETM1, MIR145, LRFN5, PPM1L, RPL29P19, KRT18P17, TPSG1,
DLG1, RAPGEF3, APOL4, GARRE1, ZSCAN21, PODN, PRICKLE2-AS3, RGPD3, TMEM184C, PCDHA7, C19orf12, PEX12, PKDREJ, VPS52, PAPPA2, RGPD8, NAPEPLD, ZNF229, MTIF3, SNHG33, SUSD2, LINC00863, NEIL2, RBMX2P1, FGF22,
SASH1, PCDHGB2, TAPT1, ENO1P3, MITF, FUBP3, NPHP1, MTX2, ALG1L12P, LRP4-AS1, OR7E154P, VN1R2, MEIS2, FAM219A, RPAP1, VN1R20P, TUBE1, FAM185A, EOLA1-DT, SIRT3, CRYBG3, ZNF727, CACNA1H, CASK, ARRDC4,
RPS7P14, TMEM254-AS1, DNAAF3, ERG, TUB, ANKS3, MRPS9, RXRG, SLC52A3, DCHS1, TMX2, ENOX1, MAP1B, LRP5, SOCS5P2, SORCS1, LINC00571, CTF1, LCAT, SMAD4, SLC13A4, UBFD1, PCBD1, FKBP7, UQCRQ,
ADAM21, PLAC8L1, SPTBN1, BCL7A, ROCK2, SLC35G2, GOLGA8R, SCARF2, MRPL51, NARS1, LINC00624, PIGH, GYG2, LURAP1, LINC00842, UBR3, SNORA2A, MALRD1, CAPN7, ZNF84, ACVRL1, DOC2B, TCEAL4, TMEM161A, CD34,
ATOH8, BDNF, ATPAF1, POLRMT, SPTBN4, BLID, SLITRK2, MRPL21, FEZF1-AS1, NXPE1, SHROOM4, PCOLCE, EIF5, CALCRL, CDK8, RMDN2, TRHDE, MIR3911, PRDM6, DANCR, NFS1, SULF1, COQ10A, CCBE1, FLT1,
PKIG, HLCS, PKD1P1, ZNF311, ZNF354B, ANKRD65, GRB14, NHSL3, CCDC160, NOS2, BDNF-AS, LAMA4, C3orf70, PRODH, CDKL3, SOCS5, GAPDHP27, RFTN2, CACNA1G-AS1, DMAC1, HSPB8, HID1, ISLR2, GPC3, FLT4,
ARHGAP28, ZNF133, MCEE, EWSAT1, OSCP1, MICALL2, KIAA1549, NEK3, WNT2B, SUOX, SLC7A4, KLHL33, COL14A1, ZNF595, PRDX1P1, WNK2, STK25, ANGEL1, PAK3, SPAG16, FAM181B, CSNK1A1P1, SAXO2, DCBLD1, GOLGA8T,
PRSS35, PRR4, PAN2, SERPINE2, ADAM1B, KANSL3, ZNF517, FAM222A-AS1, EFEMP1, PKD1L2, MTMR7, SCUBE2, GOLGA2, CRIPTOP6, ROPN1B, ELOA, ETFDH, OR7E13P, ECI2, ZNF41, NPHP3, DDR2, OR13E1P, UGGT2, GIN1,
TRIM50, SNX21, TIPARP-AS1, MKX, SDR9C7, THAP9, FZD10-AS1, NDUFB2, ZNF285CP, NOVA1, HMCN2, PHKA1P1, ZHX3, CTSL, KLHL13, NDFIP1, SEPTIN7P2, AMH, RDH14, ATP5ME, RANP4, CRLS1, EXTL3-AS1, MIR570, PCDHGA12,
TASOR2, SATB2-AS1, ASXL3, ZNF774, ALMS1P1, DHX32, FMO6P, TNS1, NRXN2, MMP14, BACE2, FRS2, PHETA1, SYPL1, GPAM, NPIPA2, C1R, GJA5, TCEA3, GOLGA5, GJA1, PIERCE2, SESN1, AKR1E2, GNB3,
ARSI, RPP40, AJAP1, LRRC39, ZNF846, SPATA20, CILK1, COX4I2, PPP1R13B-DT, PRSS45P, MDN1, DGCR8, CABCOCO1, PTGR3, OSBPL1A, LINC01546, RAB2A, ABCF3, TULP4, TAF4, RSPH4A, PDE4DIP, SIX5, LYPD6, FAM167B,
MAP2, ATP2A2, CFAP44, NUDCD3, HMGN2P15, POM121L7P, C3orf18, IGFBP4, SNORA70F, EPHX2, MIR214, TEX41, PJVK, RAB4A, ZFP37, AMT, GBF1, KIF9, ADRA2A, LAMC2, DELE1, NKAPL, MRFAP1, KTN1, RNA5SP201,
GPR179, G6PC2, ZZZ3, HEBP1, CFH, ZHX1, CSRNP3, USF3, COL18A1-AS2, PSMC6, ITGB5-AS1, RWDD1, CYP2U1, TSPAN13, ADRA1A, ALKAL2, TBC1D20, GRIK2, CDK2AP1, SRPX, ZNF555, BCAP29, RPL17P50, PRSS44P, AGAP3,
NBEA, ANKRD16, LRRC15, GDPD4, FOXI2, GABARAPL3, TMT1A, LTBP1, ERVMER34-1, ZNF385B, SLC35G1, VSTM5, CAMTA1, FBRSL1, SLC25A21, SNX31, KCNA5, ZNF33BP1, SYN3, ZNF77, PCDHGB8P, TIMM44, LINC00636, CNN2P3, TSC22D2,
SPARCL1, NALCN-AS1, STKLD1, FATE1, CECR2, LINC00702, GOLGA8M, ENTPD6, EIF2B3, PARD3-DT, CAV1, PKP4, ZNF343, NPC1L1, POMT1, PTPN20, STAU2-AS1, MIB2, P4HA3, CTNND1, GTF2H5, ZNF638, ACKR2, HIGD1B, PCDHA4,
GDNF-AS1, LINC00849, DST, CACFD1, CASC15, NFU1, NAXE, TOGARAM1, NDUFAF4, TUBB4AP1, ITGA1, FUNDC2, MAGEA8-AS1, PKD1P5, CP, SPNS2, RNF112, RUNDC3B, ACSM5, XRRA1, TIMM21, HGFAC, GALNT15, ATP5PF, DNAI4,
MAT2A, FAM180A, FAM184A, TRIM23, TEX261, EMILIN3, PACRGL, HSPG2, MIR1914, SEPHS1P6, SAT2, PROS2P, GOLGA8Q, SMOC1, NDUFA10, NADK2-AS1, OLFML2A, MRPS14, EPB41L4A, LMCD1, LINC00622, ANKRD54, ANKRD20A7P, ADGRL3, KCNAB1,
TTC23L, PLEKHH1, ZNF781, LINC00941, TDRD1, PDXDC1, LOX, RDX, JAG1, FAM86DP, RAD1, TRHR, ZC2HC1C, KRCC1, STRN3, NAV1, FAM227A, C8orf33, PLEKHH3, CCT7P1, EHHADH-AS1, SLC25A18, PTPDC1, MASP1, OR1L8,
SPSB4, ZNF532, SUCLA2, FZD10, MOK, HRAS, RPL23P2, HCG17, HCFC2, FAM86B1, RAI2, SRRM3, ADAM32, LINC02691, CRTC1, FAM241B, IFT140, THAP6, TMEM42, C8orf82, NPIPA8, HMGB1P44, DENND2C, CALU, MLH3,
RAB12, CAVIN3, BRWD1-AS1, ALDH1A1, ATP6V1G1P2, MLYCD, LMF1-AS1, SLC47A2, EPS8, CHPF, USP27X, MIR4720, MPP4, TSHZ1, LRRC37A11P, CRIPTO, CDC42EP5, CLDN11, CRLF1, CDX1, SLC5A12, DNM1, NPY4R, TXNDC15, ZNF778

Set: blood
1: The fluid that circulates in the heart, arteries, capillaries, and veins of a vertebrate animal carrying nourishment and oxygen to and bringing away waste products from all parts of the body. 2: A comparable fluid of an invertebrate. (BRENDA Tissue and Enzyme Source Ontology, BTO_0000089)
